Gene set: PMC8630779-NIHMS1757901-supplement-6.xlsx-enhancer 1MB SV-expr DOWN-Gene Id
Species: Homo sapiens
Database: Enrichr library Rummagene signatures
Study: PMC8630779
Set type: gene sets mined from supplementary tables of open-access papers
Resource: https://rummagene.com/

Labelled down (11):
SPRED1, DYNC1I2, ZNF235, RALA, IFT172, TAF9B, CAPN13, LDOC1, ATP2B4, CCDC59, RAB28
